Organism: Homo sapiens
Source: Human Phenotype Ontology gene annotations

Genes with this phenotype in their diseases (1):
- USP9X (ubiquitin specific peptidase 9 X-linked): X-linked female restricted facial dysmorphism-short stature-choanal atresia-intellectual disability (ORPHA:480880, occasional)

Phenotype: Hyperextensible thumb
The ability of the thumb joints to move beyond their normal range of motion.
Identifier: HP:0005722
Synonyms: Double jointed thumb
Parent terms: is a Hyperextensible hand joints
